Relations of Homo sapiens SMYD2 in MSigDB transcription factor motif sets, through Pathway Commons

SMYD2 has its expression controlled by HNF1A; LEF1; REL; SMAD1.